Transcription factor: slp1 (sloppy paired 1)
Species: Drosophila melanogaster
Database: TFLink, small- and large-scale evidence

Targets (4):
bap Dll ftz rpr
